RUNX1 (RUNX family transcription factor 1) (part 7 of 9)
Homo sapiens, UniBind robust binding sites

Method: ChIP-seq peaks with a well-placed motif match, within 1000 bases of a transcription start site; from most of the collection's experiments

Genes with a site, most supported first, continued:
WDR82, PPP2R5CP, NEK4, ITIH1, ITIH4, ACTR8, CABYRP1, CCDC66, ENSG00000272146, SLMAP, FAM3D-AS1, AC093418.1, CEP15, PTPRG-AS1, C3orf49, AC012557.1, MAGI1, EOGT, ENSG00000244513, EIF4E3, PROK2, LOC105377156, CCDC137P1, MTCO3P47, LOC124909396,
GXYLT2, LINC02050, AC017015.2, CADM2, HTR1F, PROS1, ARL13B, CRYBG3, ENSG00000282527, RIOX2, AC026100.1, ENSG00000184220, NIT2, ENSG00000175841, BBX, RETNLB, TRAT1, ENSG00000242242, MIR567, SLC9C1, AC093010.2, TIGIT, LINC03051, IGSF11, RPS26P21,
ADPRH, ENSG00000272967, GPR156, RNU4-62P, RN7SL172P, IQCB1, PARP9, DTX3L, MYLK, RNU6-232P, OSBPL11, FAM86JP, LINC02614, AC092903.2, ALG1L1P, ENSG00000280053, ENSG00000289641, ENSG00000290035, TPRA1, AC117480.1, ENSG00000244300, ENSG00000242992, GP9, CNBP, LOC105374101,
EFCAB12, PIK3R4, NUDT16L2P, TMEM108, ENSG00000214301, PPP2R3A, AC096992.2, ZBTB38, LOC105374134, AC018450.1, SLC9A9, RNA5SP144, PLSCR2, ZIC4, AC092958.3, TM4SF1, TM4SF1-AS1, RNF13, LOC101928105, SIAH2, ENSG00000289005, MRPL42P6, AADACP1, ARHGEF26, ARHGEF26-AS1,
AC104472.1, GMPS, SSR3, SLC66A1LP, RARRES1, LOC100287290, B3GALNT1, SPTSSB, MTND4LP10, ENSG00000242178, ENSG00000206120, RNU6-315P, PHC3, LOC102724479, TBL1XR1, ENSG00000240429, ZNF639, GNB4, RPL29P34, MTHFD2P7, USP13, CCDC39-AS1, CCDC39, AC084211.1, DCUN1D1,
LAMP3, MAP6D1, ABCC5-AS1, FAM131A, C3orf70, IGF2BP2, ENSG00000197099, TP63, CLDN1, PYDC2, PLAAT1, ATP13A3, XXYLT1-AS2, RN7SL36P, ENSG00000289747, ZDHHC1P1, UBXN7-AS1, DLG1, DLG1-AS1, AC128709.1, AC024560.1, AC024560.5, ZNF718, ZNF721, SLC49A3,
PCGF3, PCGF3-AS1, ENSG00000215367, TMEM129, FGFR3, ZFYVE28, CFAP99, ENSG00000290180, DOK7, FAM86EP, ENSG00000253917, LYAR, ZBTB49, JAKMIP1, S100P, MRFAP1L1, CFAP184, CFAP184-OT1, ENSG00000290015, RNA5SP152, FAM86KP, FAM86MP, BST1, FAM184B, SLIT2,
ANAPC4, SLC34A2, ENSG00000248340, DTHD1, PSME2P4, LINC01258, KLF3, ENSG00000231160, TMEM156, KLHL5, WDR19, ENSG00000249207, RFC1, PDS5A, ENSG00000289761, UCHL1, UCHL1-DT, LIMCH1, ENSG00000285454, COMMD8, LOC107986277, SLC10A4, FIP1L1, ENSG00000282278, AC111194.1,
EXOC1L, HOPX, IGFBP7-AS1, ADGRL3, YTHDC1, GRSF1, SLC4A4, UMLILO, INKILN, PPBPP2, CXCL2, ENSG00000289241, EREG, FAM47E-STBD1, STBD1, ENSG00000289515, ENSG00000242727, RPL7P17, AC092674.1, FRAS1, ENSG00000239793, LINC00989, ENSG00000234568, ENSG00000284516, ENSG00000284968,
DMP1, PKD2, AC131944.1, ENSG00000289034, SNCA-AS1, ATOH1, ENSG00000260641, DAPP1, ENSG00000245322, ENSG00000248161, SLC9B2, RNU6-351P, AC004069.1, DKK2, OSTC, PLA2G12A, ALPK1, SNHG8, SNORA24, METTL14, METTL14-DT, SEC24D, USP53, ENSG00000178636, PDE5A,
TNIP3, TRPC3-AS1, TRPC3, BLTP1, NUDT6, ENSG00000251526, PPIAP76, FAT4, LINC02615, PCDH10, PCDH10-DT, AC098859.2, RN7SL382P, MGST2, ENSG00000286320, ENSG00000290022, TBC1D9, ENSG00000273472, NOAZFP, ENSG00000245112, FREM3, HHIP, RN7SKP235, ANAPC10, ABCE1,
ENSG00000285713, SMAD1, EDNRA, LRBA, GASK1B-AS1, FNIP2, RAPGEF2, CPE, NEK1, AADAT, GALNTL6, GALNT7, VEGFC, AC108169.1, LOC124900824, SORBS2-AS1, SORBS2, TLR3, SPICP4, SDHA, CCDC127, ENSG00000260774, ENSG00000286001, ENSG00000250645, SLC9A3-OT1,
AC122719.3, AC116351.2, LOC105374625, RNU1-76P, ENSG00000278874, CMBL, ROPN1L, ENSG00000250600, ANKRD33B, ENSG00000250106, TRIO, RETREG1-AS1, BASP1-AS1, LOC100420990, RNU6-1079P, NPR3, ENSG00000249572, DNAJC21, EGFLAM, ENSG00000250629, OSMR, ENSG00000249740, AC114977.2, CCL28, ISL1-DT,
MOCS2, MOCS2-DT, ENSG00000287367, RNA5SP184, ENSG00000251435, PLK2, ENSG00000214244, ELOVL7, ERCC8, NDUFAF2, LRRC70, ENSG00000248846, SLC30A5, CCNB1, CCDC125, PTCD2, ZNF366, BTF3, ENSG00000272525, ANKRA2, UTP15, ENSG00000288883, F2RL1, ENSG00000289924, AP3B1,
MTX3, THBS4-AS1, SERINC5, ENSG00000288741, AC008525.2, ENSG00000288740, ARRDC3, NR2F1, GGCTP1, ENSG00000251513, RGMB-AS1, FAM174A, FAM174A-DT, MIR548P, EFNA5, RACK1P1, SRP19, ZNF474, ENSG00000247311, SNCAIP, ENSG00000272139, CEP120, AC025465.4, LINC02240, ENSG00000248752,
ADAMTS19, ENSG00000249421, IL3, AC063976.1, CCNI2, ENSG00000280104, TCF7, ENSG00000250564, JADE2, C5orf24, MACROH2A1, AC026691.1, SLC25A48, KLHL3, MYOT, PKD2L2, ENSG00000250159, NME5, SIL1, RNU6-572P, AC008667.1, PSD2-AS1, AC008667.3, AC008667.4, ENSG00000283155,
ZMAT2, VTRNA1-3, PCDHA5, PCDHB18P, PCDHGA10, DIAPH1-AS1, PRELID2, SH3RF2, GRXCR2, ENSG00000250346, ABLIM3, PCYOX1L, ENSG00000253618, SLC26A2, NDST1, SYNPO, ENSG00000253852, DCTN4, SLC36A1, SPARC, GALNT10, MIR378H, GEMIN5, LSM11, LOC124901122,
EBF1, LINC02202, AC134043.2, ENSG00000249738, IL12B, C1QTNF2, GABRB2, CCNG1, ENSG00000254186, LOC102546299, TENM2, ENSG00000253978, RARS1, PANK3, SPDL1, INSYN2B, KCNIP1-AS1, RANBP17, MIR3912, DUSP1, ATP6V0E1, CREBRF, ENSG00000253968, NSG2, SFXN1,
ARL10, CLTB, UNC5A, ZNF346, NSD1, MXD3, LMAN2, FAM193B, ENSG00000272459, N4BP3, HNRNPAB, ENSG00000289390, RN7SL646P, ENSG00000290043, MGAT4B, MRNIP, MRNIP-DT, GFPT2, CNOT6, SCGB3A1, ENSG00000231228, AC008443.4, AL357054.4, WRNIP1, SERPINB9,
ENSG00000232999, SERPINB6, PXDC1, FAM50B, PRP4K, AL138831.1, NRN1, LOC105374901, ERVFRD-1, AL139807.1, EDN1, PHACTR1, ENSG00000145979, ENSG00000289257, ENSG00000237786, NHLRC1, LNC-LBCS, SOX4, PRL, TDP2, ACOT13, LOC105374981, AL133268.3, ENSG00000217805, SLC17A2,
H1-1, H2AC4, ENSG00000217159, ENSG00000216331, H3C6, H2AC9P, H3C7, ENSG00000290055, HCG11, LOC105374988, POM121L2, AL021918.3, LINC01012, GPR89P, H3C10, ZKSCAN8, ENSG00000226314, NKAPL, PGBD1, GPX5, ENSG00000204709, ENSG00000227262, HLA-K, ENSG00000278773, TRIM40,
TRIM15, MRPS18B, NRM, MICB, PRRC2A, ENSG00000289375, ENSG00000263020, HSPA1B, ENSG00000289829, C2, AGPAT1, RNF5, PSMB8-AS1, PSMB8, PSMB9, HLA-DMA, ENSG00000248993, AL645941.1, MIR219A1, RING1, ENSG00000288751, LINC00336, MIR3934, ENSG00000288879, ILRUN,
ILRUN-AS1, TAF11, ANKS1A, TEAD3, SRPK1, BRPF3, ENSG00000246982, MIR3925, KCNK16, ENSG00000237947, ENSG00000225690, ENSG00000124593, PRICKLE4, TAF8, MRPS10, ATP6V0CP3, PTCRA, GNMT, PPP2R5D, PPP2R5D-DT, PTK7, ENSG00000245261, DNPH1, XPO5, POLH,
MRPS18A, AL136131.2, ENSG00000237530, ENPP4, AL035701.1, GLYATL3, LOC730101, ENSG00000216775, MIR5685, ELOVL5, KILH, LINC01564, ZNF451, PRIM2, ENSG00000243828, ENSG00000230910, COL19A1, SDHAF4, ENSG00000262803, KHDC1-AS1, ENSG00000243501, MEI4, HMGN3, HMGN3-AS1, AL360157.1,
CYB5R4, SRSF12, GABRR1, ANKRD6, CASP8AP2, ENSG00000287683, TYMSP1, FAXC, HACE1, ENSG00000271099, POPDC1, PREP, ENSG00000286084, RTN4IP1, QRSL1, SOBP, GPR6, GTF3C6, SLC16A10, FYN, LINC02518, ENSG00000289925, ENSG00000218428, RSPH4A, FAM162B,
LOC107986524, TBC1D32, ENSG00000218180, SMPDL3A, RNF217, HEY2-AS1, CENPW, ENSG00000219302, L3MBTL3, ENPP1, VNN1, VNN2, SNORD101, SLC2A12, ENSG00000290029, LINC03002, HBS1L, LOC124901405, PDE7B-AS1, MAP7-AS1, SLC35D3, IL20RA, LINC02539, ECT2L, REPS1,
LOC100129844, LINC01625, ADGRG6, AL355337.1, ENSG00000276680, HYMAI, RAB32, AL138916.2, ENSG00000236591, GINM1, RAET1E, ENSG00000285991, AL450344.3, AL450344.2, AL590867.1, AL355297.3, SNX9-AS1, ENSG00000288845, LOC124901449, PACRG-AS1, QKI, C6orf118, AL354892.2, LOC105375118, CHST12,
IQCE, TTYH3, SDK1, FOXK1, AC092428.1, PAPOLB, RBAK, RBAK-RBAKDN, ENSG00000228974, CCZ1, CYTH3, KDELR2, VWDE, RPL6P21, SNX13, ENSG00000279048, MACC1, GIRGL, STEAP1B-AS1, IL6-AS1, SNHG26, FAM221A, AC006026.3, SPMIP4, MIR148A,
AC010719.1, ENSG00000289053, KIAA0087, ENSG00000280255, HOXA10-AS, AC004080.2, ENSG00000286478, ENSG00000225264, DPY19L2P3, AC007036.3, AC006027.1, GGCT, AC018637.1, RP9, ENSG00000224946, RNU6-565P, TRGJP2, TRGJP1, TRGV11, TRG-AS1, TRGV5P, TRGV3, ENSG00000289403, C7orf25, PGAM2,
POLM, CAMK2B, ENSG00000279853, ZMIZ2, SNORA9, LINC03211, C7orf57, ENSG00000285536, ENSG00000280890, ENSG00000223475, ZNF713, ENSG00000249773, ENSG00000227910, ENSG00000287588, ZNF727, ENSG00000285544, ZNF680, ZNF273, ENSG00000179342, KCTD7, ENSG00000284461, ENSG00000289015, LOC105375344, CALN1, TYW1B,
POM121, EIF4H, LAT2, GTF2IRD1, AC211433.2, RCC1L, PMS2P2, STAG3L1, POM121C, TMEM120A, ENSG00000227038, SRRM3, POMZP3, MAGI2-AS3, RNU6-849P, AC003988.1, SEMA3C, HGF, CACNA2D1, PCLO, ABCB4, AC002456.1, MTERF1, LOC112267986, CDK6-AS1,
SAMD9L, VPS50, GNG11, BET1, PDK4, SEM1, LMTK2, BRI3, TMEM130, ARPC1A, ENSG00000284292, LOC105375421, PTCD1, CPSF4, ATP5MF, ATP5MF-PTCD1, ZNF789, ZBED8L, AC092849.2, TFR2, EPHB4, MUC12-AS1, CLDN15, COL26A1, ORAI2,
RNU6-1136P, KMT2E, ENSG00000239569, ENSG00000244490, PUS7, EFCAB10, PIK3CG, ENSG00000243193, DUS4L, COG5, DUS4L-BCAP29, BCAP29, AC004839.2, ENSG00000287011, RNA5SP237, TFEC, CAV1, CPED1, ENSG00000289345, ASB15-AS1, SND1, ENSG00000240790, ENSG00000242588, CCDC136, FLNC,
LINC03008, MEST, ENSG00000273297, AGBL3, TMEM140, ENSG00000271414, DGKI, ENSG00000289438, SVOPL, KIAA1549, HIPK2, NDUFB2, NDUFB2-AS1, MRPS33, DENND11, TRBV2, TRBV13, TRBV11-3, TRBV16, EPHB6, CUL1, AC005229.4, RNY4, RN7SL521P, ENSG00000288997,
ZNF862, GIMAP7, ENSG00000289470, AOC1, FASTK, ENSG00000290095, ENSG00000239911, GALNT11, AC006017.1, LOC105375594, CNPY1, AC008060.2, RNF32, RNF32-DT, NOM1, UBE3C, LOC105375610, AC004863.1, FBXO25, ERICH1, DLGAP2, MIR596, LOC105377779, LINC03021, MCPH1,
MCPH1-DT, RNU7-55P, MIR1322, TDH-AS1, FAM167A, ENSG00000269954, GATA4, ENSG00000255144, SGCZ, FGF20, MICU3, ENSG00000289225, NAT1, ATP6V1B2, NPM2, LGI3, AC105206.1, PEBP4-AS1, ENTPD4, ENSG00000253390, RNU4-71P, DOCK5, SDAD1P1, SCARA5, MIR3148,
MBOAT4, GTF2E2, GSR, PPP2CB, ZNF703, PLEKHA2, AC104393.1, ENSG00000271938, ENSG00000289603, CHRNA6, RNF170, HOOK3, MIR4469, HGSNAT, ENSG00000254348, ENSG00000290028, CEBPD, SNTG1, ENSG00000253924, LOC105375840, CHCHD7, PLAG1, AC087664.1, ENSG00000253879, CHD7,
AC022182.2, CLVS1, NKAIN3, ENSG00000285971, CYP7B1, AC104232.3, MYBL1, C8orf44, C8orf34, ENSG00000253216, ENSG00000287230, MSC-AS1, MSC, AC103952.1, AC100801.1, ATP6V0D2, WWP1-AS1, RUNX1T1, CIBAR1-DT, CIBAR1, UQCRB, UQCRB-AS1, TSPYL5, MTDH, AP002982.2,
MATN2, RNU6-914P, RGS22, SPAG1, SLEAR, ENSG00000253395, AP003469.3, NCALD, AC025370.1, RIMS2, EMC2, TRPS1, MED30, TAF2, AP005717.2, DEPTOR, AC016405.2, AC068228.3, ZHX1, LRATD2, AC104370.1, CASC11, ENSG00000229140, ENSG00000253720, LOC124902026,
ZFAT-AS1, ENSG00000276140, ENSG00000277732, AGO2, AC100803.3, PTP4A3, JRK, PSCA, RNU6-220P, SHARPIN, MROH1, HSF1, BOP1, KIFC2, ARHGAP39, ZNF517, KANK1, LOC124902108, ENSG00000229875, AL358976.2, RN7SL592P, LINC01231, GLIS3, ENSG00000228322, RCL1,
AL354707.1, MPDZ, AL162386.2, ZDHHC21, RNU6-559P, ENSG00000231909, AL591222.1, IFNE, ENSG00000224854, CDKN2B-AS1, AL449423.1, ENSG00000277653, DMRTA1, ELAVL2, IFT74-AS1, MOB3B, ENSG00000285103, ACO1, SMU1, TRBV24OR9-2, PTENP1, PTENP1-AS, AL356489.1, UBE2R2-AS1, SPMIP6,
DCTN3, DNAJB5, DNAJB5-DT, ENSG00000279489, RUSC2, SIT1, TPM2, AL133410.2, TMEM8B, GLIPR2, ENSG00000288571, RNU6-677P, FRMPD1, DCAF10, ALDH1B1, LOC107984035, ENSG00000278077, ENSG00000288225, LINC01506, PTAR1, C9orf85, LINC01504, RORB, TRPM6, OSTF1,
PRUNE2, VPS13A, VPS13A-AS1, GNA14, GNAQ, TLE1, TLE1-DT, ENSG00000235298, SLC28A3-AS1, ENSG00000288968, NXNL2, LINC03062, AUH, NFIL3, ENSG00000233081, ROR2, OGN, ENSG00000225551, ANKRD19P, LOC101929748, ENSG00000288271, ENSG00000289031, SLC71A2, HABP4, AL589843.1,
ZNF782, ENSG00000159712, MIR1302-8, FOXE1, CORO2A, GALNT12, LOC124902229, NR4A3, STX17, ENSG00000255145, MSANTD3, ZNF189, MRPL50, PGAP4, RNF20, ENSG00000270332, NIPSNAP3A, NIPSNAP3B, ABCA1, CTNNAL1, ECPAS, ZNF483, PRPF4, CDC26, BSPRY,
ENSG00000227482, TNFSF15, DELEC1, TLR4, ENSG00000285082, PDCL, STRBP, LOC613206, PSMB7, MIR181A2, MIR181B2, PPP6C, GAPVD1, ENSG00000229582, CFAP157, CDK9, MIR3960, MIR2861, AK1, ST6GALNAC6, ST6GALNAC6-1, PIP5KL1, EEIG1, NAIF1, ODF2,
SPOUT1, LRRC8A, PHYHD1, AL353803.5, C9orf78, USP20, ENSG00000288924, AL136141.1, HMCN2, AL358781.1, RAPGEF1, BARHL1, AL445645.1, GTF3C5, LOC105376306, SURF1, SURF2, SARDH, BRD3OS, BRD3, LOC105376314, PPP1R26, CCDC187, AGPAT2, DIPK1B,
CCDC183-AS1, EDF1, TRAF2, MIR4479, CLIC3, NPDC1, TMEM203, NDOR1, EHMT1, ARRDC1-AS1, MT-ND1, MT-TL1, MT-ND5, MT-TH, MT-TS2, MT-TL2, MT-TT, MT-TP, PPP2R3B, AL732314.6, AL672277.1, CRLF2, SLC25A6, ENSG00000169093, P2RY8,
ARSD, ENSG00000228459, STS, PUDP, MIR4767, ENSG00000228543, MSL3, RAB9A, PIGA, SCML1, PDHA1, SH3KBP1, BCLAF3, CNKSR2, LOC124905258, SMS, EIF2S3, ZFX, ZFX-AS1, PDK3, POLA1, AF241728.2, ATP6AP2, KRABD4, ENSG00000270499,
ENSG00000237351, ZNF630, AC244636.3, SLC38A5, EBP, ENSG00000286268, VN1R110P, AC231533.1, PIM2, ENSG00000279155, GRIPAP1, CCDC120, SYP, NUDT10, TSPYL2, IQSEC2, SMC1A, RIBC1, PHF8, WNK3, TSR2, FGD1, MAGED2, USP51, ENSG00000288739,
ENSG00000227486, NBDY, ZXDA, LINC01278, ARHGEF9, LOC128031833, HEPH, KIF4A, PDZD11, FOXO4, NLGN3, ZMYM3, INGX, RPS4X, HDAC8, ENSG00000285547, FTX, ENSG00000277922, NEXMIF, ABCB7, COX7B, TAF9B, ZNF711, SATL1, KLHL4,
TIMM8A, GLA, HNRNPH2, ARMCX6, ARMCX3, ENSG00000228275, ZMAT1, GPRASP1, ENSG00000223546, BEX1, BEX3, TMSB15B, ENSG00000231728, ENSG00000288597, RBM41, DNAAF6, NUP62CL, AMMECR1, ALG13, LHFPL1, UBE2A, NKRF, ENSG00000289864, RPL39, LOC107985694,
NKAP, ENSG00000282933, TMEM255A, C1GALT1C1, CHCHD2P1, APLN, SASH3, ZDHHC9, RAB33A, SLC25A14, ENOX2, MIR106AHG, PABIR2, ENSG00000237833, FHL1, HTATSF1, ENSG00000225400, AL683813.1, SNORD61, ATP11C, MIR2114, CD99L2, TREX2, HAUS7, CMC4,
BRCC3, MTCP1, VAMP7, GYG2P1, ENSG00000114374, DDX3Y, TMSB4Y, ENSG00000290853, ENSG00000234620, TTTY14, TXLNGY, BCORP1, MTCO2P12, ENSG00000278791, LINC01409, ENSG00000291215, AL645608.2, SAMD11, AL645608.7, HES4, AGRN, AL645608.8, MIR200B, TTLL10, TNFRSF18,
AL162741.1, SCNN1D, AL139287.1, DVL1, TMEM240, ENSG00000290854, GABRD, PRKCZ, PRKCZ-DT, AL139246.1, AL139246.4, PANK4, ENSG00000289610, MMEL1, PRDM16, ENSG00000287828, AL354743.1, MEGF6, ENSG00000227589, AL365330.1, ENSG00000289893, RNF207, ENSG00000226944, MIR4252, TNFRSF25,
AL359881.2, Z98884.1, TNFRSF9, AL034417.4, EIF2S3P1, AL358876.2, CA6, GPR157, MIR34A, ENSG00000289914, SPSB1, RNA5SP40, TMEM201, ENSG00000280113, PGAM1P11, AL354956.1, SRM, MTOR-AS1, C1orf167-AS1, MIR6729, VPS13D, SNORA59A, CFAP107, LRRC38, LOC107984918,
ENSG00000215909, KAZN, AGMAT, PLEKHM2, FBLIM1, ENSG00000224321, HSPB7, SPATA21, NECAP2, LOC107985101, LOC105376805, LINC02783, AL590644.1, ARHGEF10L, ENSG00000236216, ENSG00000283234, MIR4418, C1QA, MIR6127, ASAP3, ENSG00000289835, HMGCL, NCMAP, ENSG00000264443, AL445648.1,
ENSG00000285823, ENSG00000261349, LDLRAP1, PAQR7, ENSG00000223624, ZNF593, C1orf232, CNKSR1, ZPLD2P, CD52, ZNF683, LOC124904769, ENSG00000235069, TENT5B, SLC9A1, NPM1P39, IFI6, SMPDL3B, SNORA73A, SNORA73B, YTHDF2, ENSG00000289291, TMEM200B, PTPRU, AC092265.1,
ENSG00000231251, ENSG00000289710, AL137027.1, PUM1, NKAIN1, FABP3, SERINC2, RNU6-40P, TINAGL1, ENSG00000229167, SPOCD1, AL136115.2, AL136115.1, IQCC, ENSG00000224066, TSSK3, FAM229A, ZBTB8A, SYNC, S100PBP, FNDC5, TMEM54, ENSG00000278997, AL662907.3, ZNF362,
LOC100420336, AGO4, AL139286.2, COL8A2, MAP7D1, LSM10, EPHA10, FHL3, RNA5SP44, BMP8A, COL9A2, ENSG00000290111, SLFNL1-AS1, LOC100418723, HIVEP3, RIMKLA, ENSG00000225099, CFAP144, C1orf210, TIE1, CDC20, CDC20-DT, PTPRF, B4GALT2, ENSG00000226804,
RNU6-369P, RNF220, PTCH2, ENSG00000226499, LINC01144, GPBP1L1, TSPAN1, POMGNT1, MKNK1, EFCAB14-AS1, ENSG00000290081, PDZK1IP1, TRABD2B, RPL21P25, DMRTA2, AL049637.2, ENSG00000230585, ENSG00000237130, LINC01562, TTC39A-AS1, ENSG00000232027, LOC124900447, AL050343.2, RNA5SP48, ENSG00000223429,
ENSG00000224680, ECHDC2, ENSG00000264834, ENSG00000226147, LRP8, ENSG00000225675, MRPL37, CYB5R5, SSBP3, TMEM61, LOC105378736, PCSK9, AL353681.1, PRKAA2, ENSG00000236341, DAB1, TACSTD2, AL136985.2, AL592431.2, AC093424.1, HOOK1, CYP2J2, AC099791.3, PATJ, ENSG00000271200,
ENSG00000270549, RPSAP65, ROR1, UBE2U, ENSG00000234784, ENSG00000233877, AL357078.2, ENSG00000290094, PDE4B, SGIP1, GNG12, LOC100133029, DIRAS3, ARL5AP3, AL035412.1, LRRC7, AL513285.1, MIR186, RNU4ATAC8P, ERICH3, AC135803.1, LHX8, HNRNPA1P64, ADGRL2, AL157944.1,
LINC01361, ENSG00000233008, LPAR3, CCN1, RNA5SP51, LOC105378831, LOC100421468, LOC100421465, ENSG00000286758, GBP3, GBP4, AC099063.4, GBP6, BARHL2, BRDT, EPHX4, H3P3, ENSG00000289544, RN7SKP123, ENSG00000178596, MIR137HG, MIR137, MIR2682, AC104453.1, ENSG00000280040,
PALMD, GPR88, AC099670.3, NTNG1, ENSG00000289612, CELSR2, SORT1, SYPL2, ATXN7L2, AMIGO1, MIR197, GSTM1, GSTM3, AL450468.2, AL160006.1, CYMP-AS1, CHI3L2, C1orf162, KCND3, LINC01750, RNU7-70P, LOC100421116, DENND2C, TSPAN2, NGF-AS1,
AL049825.1, MIR548AC, MIR320B1, PTGFRN, MIR942, TRIM45, SPAG17, LOC105378930, LOC124904631, LINC02798, AL592494.1, ENSG00000290121, ANKRD35, ENSG00000244619, POLR3GL, ANKRD34A, LOC124904634, ENSG00000291242, ENSG00000283342, FMO5, LINC02804, ENSG00000232265, H3C13, H2BC19P, H2AC18,
ENSG00000290791, H2BC20P, H2AC19, ENSG00000290792, PLEKHO1, CIART, RNU6-1309P, AL592424.1, RN7SL444P, C2CD4D, AL450992.1, SPRR3, PRR9, ENSG00000238279, S100A14, NPR1, ENSG00000231827, RNU6-239P, AL162591.2, TDRD10, SHE, ENSG00000287064, ENTREP3, HCN3, ENSG00000287839,
LOC124904686, ARHGEF2-AS2, LOC124900449, MIR9-1, MEF2D, NES, FCRL5, LOC105371458, CD1C, CD1E, OR10T1P, OR10R3P, LOC107985213, SPTA1, OR10AA1P, PYHIN1, ENSG00000215846, FCER1A, ENSG00000196266, DUSP23, SNHG28, LOC124904434, CFAP45, SLAMF6, ENSG00000274562,
PFDN2, NIT1, PPOX, ENSG00000290115, PCP4L1, MPZ, CFAP126, ENSG00000288670, FCRLB, LOC100422526, OLFML2B, MIR4654, RGS4, RGS5-AS1, RXRG, LOC112268276, AL596087.3, POU2F1, ENSG00000272205, ENSG00000227776, CREG1, RCSD1, ENSG00000227722, ENSG00000224896, MYOCOS,
TNFSF18, ANKRD45, ENSG00000285777, RC3H1-DT, ENSG00000289425, ENSG00000224968, ENSG00000232750, LOC124904687, KIAA1614, ENSG00000251520, AL355482.2, ENSG00000289573, LINC00272, ENSG00000233537, RGS8, NPL, SHCBP1L, LAMC2, NCF2, AL445228.1, C1orf21, C1orf21-DT, ENSG00000285847, ENSG00000286378, ENSG00000238061,
GS1-204I12.4, PLA2G4A, ENSG00000228020, B3GALT2, KCNT2, ENSG00000287989, ENSG00000236278, MIR181A1, MIR181B1, ENSG00000229989, LINC01221, ENSG00000290125, INAVA, MROH3P, AC103925.1, CSRP1, CSRP1-AS1, RNU6-501P, SHISA4, ENSG00000232296, ENSG00000235449, ENSG00000226148, ENSG00000214796, CYB5R1, ENSG00000234761,
ENSG00000290909, PPFIA4, FMOD, ENSG00000229652, ENSG00000237379, SOX13, AL592146.2, ETNK2, KISS1, GOLT1A, ENSG00000226330, ENSG00000237848, LRRN2, RNA5SP75, AC096675.1, RBBP5, NUAK2, CDK18, SLC26A9, RAB7B, AVPR1B, AVPR1B-DT, AC244035.2, RUMY1, SRGAP2,
ENSG00000279946, ENSG00000271680, PFKFB2, ENSG00000237074, MIR29B2, MIR29C, ENSG00000203709, RNU5A-8P, ENSG00000283952, SLC30A1, RPL21P28, AL606468.1, AL360091.1, NENF, LOC105372906, AC092803.1, AC092803.4, ANGEL2, ENSG00000283518, ENSG00000223869, ENSG00000232809, ENSG00000232480, SLC30A10, MARK1, AL513314.2,
DISP1, AL359979.1, RNU6-1248P, WDR26, ENSG00000270598, MIXL1, ENSG00000278180, WNT9A, MIR3620, LOC101927401, RPL23AP15, ENSG00000215811, RNA5SP19, RNA5S17, ENSG00000290037, AL160004.1, LOC124904542, ENSG00000224407, AGT, MIR1182, FAM89A, TRIM67, SPRTN, EXOC8, ENSG00000224436,
RN7SL299P, AL360006.1, AL122008.1, AL161640.1, LOC124900421, ENSG00000228044, LINC01348, AL732292.2, AL139161.1, ENSG00000229291, ENSG00000235371, AL359259.1, LOC105373223, CHRM3, FMN2, AL590490.1, RPL36P6, AL359764.2, AL359764.3, ENSG00000224727, AKT3, RN7SL148P, CHCHD4P5, AL591848.3, ENSG00000235021,
ENSG00000290124, ENSG00000235818, OR2W5P, AL390860.1, LOC102724446, OR2W3, OR2T10, LYPD8, LARP4B-DT, AL392083.1, ENSG00000231743, LOC124902532, PFKP-DT, AL139280.1, ENSG00000229672, KLF6, ENSG00000288755, AC025822.2, RNU6-163P, ENSG00000287023, AKR1C3, LOC124900291, AKR1C4, ENSG00000228291, ENSG00000280450,
ENSG00000270427, ENSG00000232807, RBM17, ENSG00000201581, LOC105376387, LINC02642, TAF3, GATA3-AS1, ENSG00000236420, LINC02676, AL583859.1, ENSG00000289363, ENSG00000228027, ENSG00000280086, ENSG00000289920, MIR548AK, RN7SL198P, ENSG00000252438, MIR4480, LOC105376419, BEND7, ENSG00000227175, MIR4293, PRPF38AP2, MRC1,
ENSG00000239539, AC069549.2, NEBL, ENSG00000231920, ENSG00000223984, ENSG00000289528, BMI1, AL158211.2, AL158211.4, SPAG6, LOC124902392, AL513128.3, ARMC3, ENSG00000227465, GAD2, RNA5SP307, ENSG00000290423, JCAD, DNM1P17, ENSG00000241621, HMGB1P7, PARD3, ENSG00000226386, RNU6-193P, MIR3611,
AL117336.1, GJD4-AS1, ENSG00000288893, ENSG00000227313, LOC441666, ENSG00000285712, AL450326.3, ENSG00000228426, ENSG00000237590, AL137026.3, DEPP1, ENSG00000230501, ENSG00000289092, BMS1P1, ZNF488, FAM170B, C10orf53, ENSG00000226389, WASHC2A, WASHC2EP, ASAH2B, AL589794.2, PRKG1, ENSG00000227121, ENSG00000233805,
AC051618.1, CABCOCO1, ARID5B, ENSG00000289834, ZNF365, ENSG00000285837, LOC283045, AC067751.1, ENSG00000235816, ENSG00000237141, DNAJC12, ATOH7, TSPAN15, AIFM2, LINC02622, UNC5B, VSIR, CFAP70, MSS51, RNU6-883P, CAMK2G, ENSG00000213525, DUSP13B, ZNF503-AS1, ENSG00000233313,
AC010997.3, ENSG00000279814, KCNMA1, COX6CP15, RPS24, AL512662.2, MAT1A, SNCG, MMRN2, ENSG00000271573, ENSG00000285257, MIR4678, RPL11P3, ENSG00000227905, RNLS, ENSG00000289952, LIPF, LIPN, ANKRD22, ACTA2-AS1, ENSG00000224289, SLC16A12-AS1, ENSG00000280560, AL391704.2, HTR7,
ENSG00000236493, ENSG00000285846, RPL17P34, FFAR4, ENSG00000237885, ENSG00000234026, PDLIM1, RPS3AP36, AL365273.1, CCNJ, ANKRD2, C10orf62, LOXL4, HPSE2, CNNM1, GOT1, NANOGP6, SEC31B, NDUFB8, ENSG00000255339, ENSG00000288844, MIR146B, C10orf95, NEURL1, AL121929.3,
SH3PXD2A, SLK, ENSG00000289744, LOC102724351, MIR936, CFAP43, GSTO1, SORCS1, AL360182.2, AL158163.1, HABP2, PLEKHS1, AL592546.3, ENSG00000229668, LOC107984273, MIR3663HG, AL391988.1, EMX2, PRLHR, ENSG00000228485, PHACTR2P1, ENSG00000282413, NACAP2, ENSG00000223455, AC025947.1,
HTRA1, ENSG00000285955, DMBT1, CHST15, OAT, NKX1-2, LINC00601, AL390236.1, MGMT, AL354950.1, EBF3, MIR378C, ENSG00000235010, ENSG00000229081, ENSG00000289039, ENSG00000289633, ADAM8, FUOM, ECHS1, SCART1, SYCE1, AL731769.2, MIR6743, AC136475.9, EPS8L2,
GATD1, AP006621.1, AP006623.1, LINC02688, MOB2, KRTAP5-AS1, PRADX, AC068580.5, AC051649.1, TNNT3, ASCL2, KCNQ1, TRPM5, ENSG00000276105, ENSG00000276494, KCNQ1-AS1, KCNQ1DN, ENSG00000274740, CDKN1C, AC109309.1, ART5, RRM1, TRIM68, OR51E1, OR51F5P,
ENSG00000290647, OR51F2, ENSG00000290650, OR51A6P, ENSG00000176752, ENSG00000221031, ENSG00000285498, HBD, BGLT3, OR51B2, ENSG00000236248, OR52B5P, OR52N3P, OR52N2, AC022762.2, CCKBR, CAVIN3, LOC101927825, LOC124902623, APBB1, OR2AG2, CYB5R2, TUB, RIC3, RIC3-DT,
RPL23AP65, ADM, MIR4299, ENSG00000286959, TEAD1, PDE3B, ENSG00000255040, CALCA, MIR6073, SNORD14A, RNU6-593P, KCNJ11, ABCC8, ENSG00000287898, TPH1, MRGPRX13P, SAA1, MISFA, ENSG00000254966, ENSG00000279266, AC090707.2, ENSG00000289944, AC040936.1, ANO3, ENSG00000254819,
CCDC34, EIF4A2P5, ENSG00000273908, ENSG00000277119, HNRNPA3P9, DEPDC7, ENSG00000254537, ENSG00000284969, ENSG00000255161, AC113192.1, EHF, AL133330.1, SLC1A2-AS2, FJX1, LDLRAD3, AL136146.2, ENSG00000255109, HNRNPKP3, AC134775.1, EXT2, TSPAN18, TP53I11, AC103681.2, ENSG00000255267, AC116021.1,
SPI1, ENSG00000254780, PTPRJ, OR4C3, ENSG00000255452, OR4C16, OR5D15P, OR10AG1, OR5AQ1P, ENSG00000213604, OR5M2P, ENSG00000166693, CNOT12, AP000781.1, SERPING1, MIR130AHG, MIR130A, BTBD18, OR10Q1, LOC100420122, FAM111B, ENSG00000289635, OR5AN1, OR4D10, LOC102723575,
ENSG00000270929, MS4A6A, MS4A1, PRPF19, ENSG00000257052, LOC105369329, DAGLA, RAB3IL1, ENSG00000256280, MACROD1, VEGFB, AP001453.1, LINC02723, SLC22A11, CDC42BPG, MAJIN, NAALADL1, TM7SF2, AP003068.1, MIR6751, CDC42EP2, LOC105369344, ENSG00000279093, FAM89B, CCDC85B,
CATSPER1, PELI3, CCS, CCDC87, CABP4, ENSG00000231793, ALDH3B2, FAM86C2P, TCIRG1, ENSG00000289908, CPT1A, MRGPRD, MRGPRF, MRGPRF-AS1, ENSG00000259854, AP000439.3, LTO1, AP007216.2, ENSG00000255539, AP000487.2, KRTAP5-7, DEFB130C, FOLR1, LINC01537, ENSG00000256633,
MIR139, RNU7-105P, MIR4692, AP002761.2, P2RY2, LOC124902709, PLEKHB1, AP003717.1, KCNE3, CHRDL2, AP001972.2, KLHL35, AP002815.1, MAP6, AP002340.1, LINC02761, AP001189.4, ACER3, MYO7A, ENSG00000288538, GAB2, NARS2-AS1, TENM4-AS1, TENM4, AP006295.1,
MIR4300HG, ENSG00000255311, TMEM126B, SYTL2, ENSG00000254479, CCDC81, AP003059.2, AP005436.1, FAT3, ENSG00000278953, HEPHL1, ENSG00000255666, PIWIL4-AS1, CWC15, KDM4D, ENDOD1, ENSG00000270578, ENSG00000255502, ARHGAP42, ARHGAP42-AS1, PLS1P1, ANGPTL5, RPS6P17, RNU6-952P, MMP7,
ENSG00000256035, CASP4, ENSG00000284715, ENSG00000289383, RNU4-55P, MSANTD4, GUCY1A2, AP003973.4, AP003973.2, RPS17P15, BTG4, MIR34C, MIR34B, CFAP68, FDXACB1, ENSG00000258529, IL18, LINC02764, NCAM1, RNU7-187P, ANKK1, MIR4301, DRD2, RNU6-1107P, NNMT,
CADM1, AP003174.1, ENSG00000246100, AP006216.3, ENSG00000235910, CEP164, AP000892.1, CD3D, CD3G, KMT2A, PHLDB1, ENSG00000255422, ENSG00000254621, AP003392.4, POU2F3-AS1, RPS4XP12, SORL1-AS1, LOC124902828, CRTAM, BSX, SCN3B, OR4D5, OR10S1, OR8G2P, OR8D1,
OR8B5P, ENSG00000229386, ENSG00000290695, OR8B10P, OR8B12, ENSG00000255045, ESAM, SLC37A2, ENSG00000260209, AP000821.1, GSEC, KIRREL3-AS3, LOC101929473, ENSG00000289936, ETS1-AS1, TP53AIP1, ARHGAP32, ST14, RNU6ATAC12P, LOC100419058, NTM, IGSF9B, LINC02730, JAM3, ENSG00000254481,
GLB1L3, ENSG00000289399, GLB1L2, LINC02714, ENSG00000256948, B4GALNT3, ENSG00000275811, ENSG00000271500, ENSG00000287698, ENSG00000151067, AC005293.1, ENSG00000256902, TEX52, ENSG00000118976, KCNA6, KCNA6-AS1, AC005906.2, NTF3, VWF, CD9, LTBR, CD27, ENSG00000269968, IFFO1, RNU6-781P,
LAG3, RN7SL380P, U47924.1, PEX5, ENSG00000290484, FOXJ2, ZNF705A, AC006581.1, A2M, CLEC1B, OLR1, ENSG00000255958, KLRC4, ENSG00000255819, BCL2L14, RPL23AP66, ENSG00000290048, MIR613, RPL37AP9, FAM234B, AC022276.1, LINC01559, GRIN2B, ENSG00000256346, PLBD1,
PLBD1-AS1, ENSG00000289909, MGP, PDE6H, RERG, RPS2P42, PTPRO, DERA, RERGL, PSMC1P9, AC092828.1, ENSG00000256287, ENSG00000256879, ELOCP31, KCNJ8, ABCC9, AC087235.2, LINC02955, SOX5-AS1, RN7SL38P, AC019209.3, RASSF8-AS1, AC022509.3, SSPN, SSPN-AS1
